cdc123camk1d
Homo sapiens, Harmonizome dataset GeneRIF Biological Term Annotations

Set type: biological term
Association: gene-biological term associations from literature-supported statements describing functions of genes
Measurement: association by literature curation

Genes (8):
CAMK1D CDKN2A HHEX SPRY2 KCNQ1 SLC30A8 CDC123 IGF2BP2
